Category: Transcription: chromatin modification: SWI/SNF
Species: Caenorhabditis elegans
Database: WormCat

Genes (14):
C52B9.8 F13B12.1 ham-3 isw-1 let-526 smrc-1 smrd-1 snfc-5 swsn-1 swsn-2.2 swsn-3 swsn-4 swsn-7 swsn-9
